Organism: Rattus norvegicus
Source: miEAA, GO Annotations indirect mature

microRNAs (2):
- rno-miR-200a-3p
- rno-let-7d-5p

microRNA set: dopamine biosynthetic process (GO:0042416)
